# G-protein coupled olfactory receptor activity (GO:0038022)

Organism: Caenorhabditis elegans
Source: WormEnrichr library Coexpression Predicted GO Molecular Function 2018
Set type: genes predicted for the term from their co-expression with genes already linked to it

Genes (79):
abt-6, acr-20, apc-11, aptf-2, ari-1.2, ash-2, asp-19, baf-1, C01G10.9, C06E4.5, C17A2.3, C54C8.3, C55A1.1, ccch-5, ceh-21, ceh-39, cest-15, F20D6.9, F39F10.3, F54F7.10, fox-1, glct-5, gnrr-2, K08E4.2, lsm-3,
R09D1.13, R10E8.5, rnp-3, rpb-10, sld-5, snrp-3, sqst-4, sra-13, sra-2, sra-34, sra-7, sra-8, sra-9, str-101, str-102, str-103, str-106, str-134, str-135, str-136, str-149, str-150, str-156, str-164, str-178,
str-181, str-198, str-200, str-205, str-217, str-221, str-238, str-240, str-243, str-244, str-247, str-250, str-254, str-256, str-263, str-3, str-77, str-82, str-85, str-86, str-88, str-96, str-97, T06C12.12, T07F10.3,
T10B5.4, taf-11.1, Y116A8C.19, ZK1053.7
